microRNA set: double-strand break repair via classical nonhomologous end joining (GO:0097680)
Species: Homo sapiens
Database: miEAA, GO Annotations indirect mature

microRNAs (269):
hsa-miR-153-5p hsa-miR-1296-5p hsa-miR-8070 hsa-miR-548l hsa-miR-7153-3p hsa-miR-4796-5p hsa-miR-301a-3p hsa-miR-7-5p hsa-miR-150-5p hsa-miR-608 hsa-miR-548av-5p hsa-miR-559 hsa-miR-4790-3p hsa-miR-6812-5p hsa-miR-6799-5p hsa-miR-548au-5p hsa-miR-342-5p hsa-miR-33a-5p hsa-miR-100-5p hsa-miR-6863 hsa-miR-6737-5p hsa-miR-4768-3p hsa-miR-5693 hsa-miR-181b-5p hsa-miR-548i
hsa-miR-5094 hsa-miR-544b hsa-miR-4795-3p hsa-miR-3677-5p hsa-miR-548ae-5p hsa-miR-92a-3p hsa-miR-616-5p hsa-miR-637 hsa-miR-665 hsa-miR-423-3p hsa-miR-3666 hsa-miR-519d-3p hsa-miR-548k hsa-miR-5696 hsa-miR-2682-5p hsa-miR-6795-5p hsa-miR-335-3p hsa-miR-4469 hsa-miR-216a-5p hsa-miR-656-3p hsa-miR-371b-5p hsa-miR-3688-3p hsa-miR-548t-5p hsa-miR-3133 hsa-miR-520h
hsa-miR-4473 hsa-miR-6083 hsa-miR-128-3p hsa-miR-629-5p hsa-miR-548ay-5p hsa-miR-520g-3p hsa-miR-4423-5p hsa-miR-548j-5p hsa-miR-6515-5p hsa-miR-6825-5p hsa-miR-4446-3p hsa-miR-4667-3p hsa-miR-93-5p hsa-miR-30b-3p hsa-miR-374b-5p hsa-miR-6766-5p hsa-miR-374a-3p hsa-miR-124-3p hsa-miR-548ak hsa-miR-4315 hsa-miR-6846-5p hsa-miR-106b-5p hsa-miR-3184-3p hsa-miR-548aq-5p hsa-miR-548o-5p
hsa-miR-122b-5p hsa-miR-16-5p hsa-miR-526b-3p hsa-miR-6785-5p hsa-miR-1470 hsa-miR-34b-5p hsa-miR-186-5p hsa-miR-17-5p hsa-miR-216b-5p hsa-miR-548d-5p hsa-miR-449c-5p hsa-miR-6742-5p hsa-miR-3689b-3p hsa-miR-548b-5p hsa-miR-4525 hsa-miR-4295 hsa-miR-6734-3p hsa-miR-371a-5p hsa-miR-6848-5p hsa-miR-372-5p hsa-miR-2276-3p hsa-miR-4484 hsa-miR-6715b-5p hsa-miR-4324 hsa-miR-4796-3p
hsa-miR-877-3p hsa-miR-4264 hsa-miR-3120-3p hsa-miR-545-5p hsa-miR-548c-5p hsa-miR-125a-5p hsa-miR-579-3p hsa-miR-7111-5p hsa-miR-506-5p hsa-miR-215-5p hsa-miR-4269 hsa-miR-548h-5p hsa-miR-7155-5p hsa-miR-3158-3p hsa-miR-296-3p hsa-miR-3689c hsa-miR-3606-3p hsa-miR-4479 hsa-miR-130a-3p hsa-miR-4328 hsa-miR-548am-5p hsa-miR-185-3p hsa-miR-6893-5p hsa-miR-374a-5p hsa-miR-4645-3p
hsa-miR-505-3p hsa-miR-4723-5p hsa-miR-192-5p hsa-miR-20a-5p hsa-miR-6756-5p hsa-miR-4286 hsa-miR-1273h-5p hsa-miR-373-5p hsa-miR-4802-5p hsa-miR-186-3p hsa-miR-324-3p hsa-miR-4742-5p hsa-miR-941 hsa-miR-548ab hsa-miR-4443 hsa-miR-758-5p hsa-miR-130b-3p hsa-miR-548ap-5p hsa-miR-183-5p hsa-miR-6879-3p hsa-miR-4742-3p hsa-miR-671-5p hsa-miR-651-3p hsa-miR-32-5p hsa-miR-3175
hsa-miR-548w hsa-miR-101-3p hsa-miR-221-3p hsa-miR-1277-5p hsa-miR-664b-3p hsa-miR-6779-5p hsa-miR-6778-5p hsa-miR-520e-3p hsa-miR-548y hsa-miR-6780a-5p hsa-miR-544a hsa-miR-6889-5p hsa-miR-6729-5p hsa-miR-484 hsa-miR-361-5p hsa-miR-4435 hsa-miR-548as-5p hsa-miR-6870-5p hsa-miR-326 hsa-miR-656-5p hsa-miR-126-5p hsa-miR-513a-3p hsa-miR-3615 hsa-miR-521 hsa-miR-92b-3p
hsa-miR-4671-3p hsa-miR-6808-5p hsa-miR-203a-3p hsa-miR-4501 hsa-miR-4524a-3p hsa-miR-6738-3p hsa-miR-4789-5p hsa-miR-6764-5p hsa-miR-149-3p hsa-miR-548az-5p hsa-miR-3667-3p hsa-miR-6868-3p hsa-miR-6819-5p hsa-miR-7852-3p hsa-miR-3163 hsa-miR-6514-5p hsa-miR-513c-3p hsa-miR-766-3p hsa-miR-4713-3p hsa-miR-4656 hsa-miR-548a-5p hsa-miR-5011-5p hsa-miR-940 hsa-miR-5698 hsa-miR-4477a
hsa-miR-6089 hsa-miR-4728-5p hsa-miR-5010-5p hsa-miR-1207-5p hsa-miR-4653-3p hsa-miR-5088-5p hsa-miR-7106-5p hsa-miR-1250-3p hsa-miR-196a-3p hsa-miR-615-3p hsa-miR-222-3p hsa-miR-2909 hsa-miR-6883-5p hsa-miR-1185-1-3p hsa-miR-6887-5p hsa-miR-3689a-3p hsa-miR-4797-3p hsa-miR-500b-3p hsa-miR-132-3p hsa-miR-548ar-5p hsa-miR-4790-5p hsa-miR-4772-3p hsa-miR-6884-3p hsa-miR-106a-5p hsa-miR-6812-3p
hsa-miR-193b-3p hsa-miR-4775 hsa-miR-892c-5p hsa-miR-4514 hsa-miR-139-3p hsa-miR-4329 hsa-miR-4649-5p hsa-miR-563 hsa-miR-8054 hsa-miR-1915-3p hsa-miR-1233-5p hsa-miR-410-3p hsa-miR-190a-3p hsa-miR-454-3p hsa-miR-144-3p hsa-miR-301b-3p hsa-miR-590-3p hsa-miR-6886-5p hsa-miR-4323 hsa-miR-1200 hsa-miR-654-5p hsa-miR-20b-5p hsa-miR-194-3p hsa-miR-6747-5p hsa-miR-205-5p
hsa-miR-2277-5p hsa-miR-4763-3p hsa-miR-203a-5p hsa-miR-1261 hsa-miR-4692 hsa-miR-4668-3p hsa-miR-545-3p hsa-miR-4651 hsa-miR-26b-5p hsa-miR-380-5p hsa-let-7f-2-3p hsa-miR-6077 hsa-miR-548ad-5p hsa-miR-1185-2-3p hsa-miR-6823-5p hsa-miR-541-3p hsa-miR-4664-5p hsa-miR-548bb-5p hsa-miR-4721
